Therapeutic Target Database, successful target

Drugs by highest clinical status
Approved: Faricimab
Phase 3: Trebananib; AMG 386 (modulator)
Phase 2: REGN910-3; RG7221 (modulator); RO5520985 (modulator)
Phase 1/2: CVX-060
Phase 1: CVX-241 (modulator); LY3127804; REGN-910; MEDI3617; Nesvacumab; Zifibancimig; BI 836880
Investigative: ABTAA

Function: Can induce tyrosine phosphorylation of TEK/TIE2 in the absence of ANGPT1. In the absence of angiogenic inducers, such as VEGF, ANGPT2-mediated loosening of cell-matrix contacts may induce endothelial cell apoptosis with consequent vascular regression. In concert with VEGF, it may facilitate endothelial cell migration and proliferation, thus serving as a permissive angiogenic signal. Binds to TEK/TIE2, competing for the ANGPT1 binding site, and modulating ANGPT1 signaling.
Class: Fibrinogen protein
Synonyms: ANG-2
Gene: ANGPT2
Target: Angiopoietin-2 (ANGPT2)
